Phenotype: microcytosis
Species: Mus musculus
Database: Mouse Genome Informatics, Mammalian Phenotype annotations of single-gene genotypes
Description: the presence of unusually small erythrocytes in the circulating blood
Identifier: MP:0002813
Synonyms: microcythemia
Parent terms: is a abnormal erythrocyte morphology

Genes whose perturbation gives this phenotype (24):
- Add2 (adducin 2): Add2<tm1Feb>/Add2<tm1Feb> PMID:10845937; Add2<tm1Llp>/Add2<tm1Llp> PMID:10485892
- Ank1 (ankyrin 1, erythroid): Ank1<nb>/Ank1<nb> PMID:1832936; Ank1<nb>/Ank1<nb> PMID:10772878; Ank1<MRI23420>/Ank1<+> PMID:22723917; 1 more
- Dmtn (dematin actin binding protein): Dmtn<tm1Ahc>/Dmtn<tm1Ahc> PMID:12011427
- Epor (erythropoietin receptor): Epor<tm1.4Jtp>/Epor<tm1.4Jtp> PMID:11158582
- Exoc6 (exocyst complex component 6): Exoc6<hbd>/Exoc6<hbd> PMID:3960859; Exoc6<hbd>/Exoc6<hbd> PMID:9292544
- Hba (hemoglobin alpha chain complex): Hba<th-J>/Hba<+>; Hba<b2(th)>/Hba<+> PMID:879556; Hba<b3(th)>/Hba<+> PMID:879556; 2 more
- Hbb (hemoglobin beta chain complex): Hbb<d3th>/Hbb<d3th> PMID:6313205
- Heph (hephaestin): Heph<sla>/Heph<sla> PMID:5903585; Heph<sla>/Y PMID:5903585
- Ireb2 (iron responsive element binding protein 2): Ireb2<tm1Mwh>/Ireb2<tm1Mwh> PMID:15956281; Ireb2<tm1.2Mwh>/Ireb2<tm1.2Mwh> PMID:16283625; Ireb2<tm1Roua>/Ireb2<tm1Roua> PMID:21907140
- Jak2 (Janus kinase 2): Jak2<tm1.1Jlvl>/Jak2<tm1.1Jlvl> PMID:20472827
- Nfe2 (nuclear factor, erythroid derived 2): Nfe2<tm1Sho>/Nfe2<tm1Sho> PMID:7774011
- Ppp1r15a (protein phosphatase 1, regulatory subunit 15A): Ppp1r15a<tm1.1Ajf>/Ppp1r15a<tm1.1Ajf> PMID:16478986
- Prdx1 (peroxiredoxin 1): Prdx1<tm1Rave>/Prdx1<tm1Rave> PMID:12891360
- Prkab1 (protein kinase, AMP-activated, beta 1 non-catalytic subunit): Prkab1<tm1b(KOMP)Wtsi>/Prkab1<tm1b(KOMP)Wtsi> PMID:27666489
- Prkag1 (protein kinase, AMP-activated, gamma 1 non-catalytic subunit): Prkag1<tm1.2Mfor>/Prkag1<tm1.2Mfor> PMID:20881209
- Rhbdf1 (rhomboid 5 homolog 1): Rhbdf1/Hba<tm1(RHBDF1/HBA)Ajhs>/Rhbdf1/Hba<tm1(RHBDF1/HBA)Ajhs> PMID:17218265; Rhbdf1/Hba<tm2Ajhs>/Rhbdf1<+> PMID:17218265
- Slc11a2 (solute carrier family 11 (proton-coupled divalent metal ion transporters), member 2): Slc11a2<mk>/Slc11a2<mk> PMID:5427253
- Slc12a4 (solute carrier family 12, member 4): Slc12a4<Rbc10>/Slc12a4<Rbc10> PMID:26450986; Slc12a4<Rbc10>/Slc12a4<+> PMID:26450986
- Slc4a1 (solute carrier family 4 (anion exchanger), member 1): Slc4a1<tm1Llp>/Slc4a1<tm1Llp> PMID:8808627; Slc4a1<tm1Ahc>/Slc4a1<tm1Ahc> PMID:8841202
- Slfn14 (schlafen 14): Slfn14<em1Nvm>/Slfn14<+> PMID:33496736
- Spta1 (spectrin alpha, erythrocytic 1): Spta1<sph-ha>/Spta1<sph-ha>; Spta1<ihj>/Spta1<ihj>; Spta1<sph-ha>/Spta1<sph-ha> PMID:7059672; 5 more
- Sptb (spectrin beta, erythrocytic): Sptb<ja>/Sptb<ja> PMID:10772878
- Tfrc (transferrin receptor): Tfrc<tm1Nca>/Tfrc<+> PMID:10192390
- Tmprss6 (transmembrane serine protease 6): Tmprss6<tm1Otin>/Tmprss6<tm1Otin> PMID:22490684
